GO term: regulation of actin filament polymerization
Species: Bos taurus
Database: Gene Ontology annotations
Description: Any process that modulates the frequency, rate or extent of the assembly of actin filaments by the addition of actin monomers to a filament.
Identifier: GO:0030833
Synonyms: regulation of actin polymerization
Parent terms: is a regulation of actin polymerization or depolymerization; is a regulation of protein polymerization
Regulates: regulates actin filament polymerization
Child terms with annotated genes: negative regulation of actin filament polymerization (39); positive regulation of actin filament polymerization (22); regulation of barbed-end actin filament capping (2)
Aspect: biological process
Evidence codes: IBA biological aspect of ancestor; IEA electronic annotation; ISS sequence or structural similarity

Genes annotated directly (5):
- ABITRAM (actin binding transcription modulator): involved in, IEA; ISS; IBA
- HAX1 (HCLS1 associated protein X-1): involved in, IBA; IEA
- PFN2 (profilin 2): involved in, IEA; IBA
- PLEKHG2 (pleckstrin homology and RhoGEF domain containing G2): involved in, IBA; IEA
- RASA1 (RAS p21 protein activator 1): involved in, IEA; ISS

Genes annotated directly: involved in, IEA (11):
HCLS1, CYFIP2, CYFIP1, ARHGAP18, GBA2, ARPC5, BAIAP2L1, ARPC5L, CYRIB, CYRIA, LATS1

Genes annotated directly: involved in, IBA (5):
COTL1, DBNL, E1BHJ0, PFN1, PFN3

Further genes annotated to more specific terms (59):
- SPTBN2 (spectrin beta, non-erythrocytic 2)
- KANK4 (KN motif and ankyrin repeat domains 4)
- CDC42EP4 (CDC42 effector protein 4)
- SSH1 (slingshot protein phosphatase 1)
- KANK2 (KN motif and ankyrin repeat domains 2)
- CAPZA1 (capping actin protein of muscle Z-line subunit alpha 1)
- CAPZA3 (capping actin protein of muscle Z-line subunit alpha 3)
- SPTBN1 (spectrin beta, non-erythrocytic 1)
- CCL11 (chemokine (C-C motif) ligand 11)
- SVIL (supervillin)
- CRACD (capping protein inhibiting regulator of actin dynamics)
- LMOD3 (leiomodin 3)
- GSN (gelsolin)
- CDC42EP1 (CDC42 effector protein 1)
- BAIAP2L2 (BAR/IMD domain containing adaptor protein 2 like 2)
- TMOD4 (tropomodulin 4)
- ADD3 (adducin 3)
- TMOD3 (tropomodulin 3)
- TMOD2 (tropomodulin 2)
- SPTB (spectrin beta, erythrocytic)
- ALOX15 (arachidonate 15-lipoxygenase)
- VILL (villin like)
- LMOD2 (leiomodin 2)
- TMSB4 (thymosin beta-4-like)
- TWF2 (twinfilin actin binding protein 2)
- ARFGEF1 (ADP ribosylation factor guanine nucleotide exchange factor 1)
- VIL1 (villin 1)
- MTPN (myotrophin)
- CDC42EP2 (CDC42 effector protein 2)
- ADD2 (adducin 2)
- PRKCE (protein kinase C epsilon)
- PYCARD (PYD and CARD domain containing)
- NCKAP1 (NCK associated protein 1)
- KANK3 (KN motif and ankyrin repeat domains 3)
- PTK2B (protein tyrosine kinase 2 beta)
- SSH2 (slingshot protein phosphatase 2)
- FER (FER tyrosine kinase)
- EPS8 (EGFR pathway substrate 8, signaling adaptor)
- VASP (vasodilator stimulated phosphoprotein)
- CCL26 (C-C motif chemokine ligand 26)
- NCK1 (NCK adaptor protein 1)
- NCKAP1L (NCK associated protein 1 like)
- SSH3 (slingshot protein phosphatase 3)
- KANK1 (KN motif and ankyrin repeat domains 1)
- HIP1R (huntingtin interacting protein 1 related)
- TMOD1 (tropomodulin 1)
- CSF3 (colony stimulating factor 3)
- CAPZB (capping actin protein of muscle Z-line subunit beta)
- PRKCD (protein kinase C delta)
- CAPG (capping actin protein, gelsolin like)
- BAIAP2 (BAR/IMD domain containing adaptor protein 2)
- SPTBN4 (spectrin beta, non-erythrocytic 4)
- LMOD1 (leiomodin 1)
- SCIN (scinderin)
- ARF6 (ADP ribosylation factor 6)
- TWF1 (twinfilin actin binding protein 1)
- CDC42EP5 (CDC42 effector protein 5)
- AVIL (advillin)
- CAPZA2 (capping actin protein of muscle Z-line subunit alpha 2)
